# aralkylamine N-acetyltransferase activity

Organism: Macaca mulatta
Source: Gene Ontology annotations
Aspect: molecular function
Evidence codes: EXP inferred from experiment; IBA biological aspect of ancestor; IEA electronic annotation; ISS sequence or structural similarity

Catalysis of the reaction: a 2-arylethylamine + acetyl-CoA = an N-acetyl-2-arylethylamine + CoA + H+.

Genes annotated directly (2):
- AANAT (aralkylamine N-acetyltransferase): enables, EXP PMID:12364461; IEA; IBA; ISS
- NAT2 (N-acetyltransferase 2): enables, IEA

Identifier: GO:0004059
Parent terms: is a N-acetyltransferase activity
